Junb
Mus musculus, miEAA, TransmiR Transcription factors precursor

microRNAs (234):
mmu-mir-101a mmu-mir-101b mmu-mir-101c mmu-mir-103-2 mmu-mir-12180 mmu-mir-12182 mmu-mir-12183 mmu-mir-12186 mmu-mir-12188 mmu-mir-12191 mmu-mir-12192 mmu-mir-12196 mmu-mir-12197 mmu-mir-12198 mmu-mir-12201 mmu-mir-12205 mmu-mir-122b mmu-mir-1249 mmu-mir-125b-1 mmu-mir-125b-2 mmu-mir-129-1 mmu-mir-129-2 mmu-mir-129b mmu-mir-130c mmu-mir-132
mmu-mir-139 mmu-mir-142a mmu-mir-142b mmu-mir-146a mmu-mir-146b mmu-mir-151 mmu-mir-155 mmu-mir-15a mmu-mir-16-1 mmu-mir-182 mmu-mir-183 mmu-mir-1927 mmu-mir-1938 mmu-mir-1942 mmu-mir-1943 mmu-mir-1945 mmu-mir-1948 mmu-mir-1949 mmu-mir-1951 mmu-mir-1954 mmu-mir-1956 mmu-mir-1963 mmu-mir-1970c mmu-mir-199a-2 mmu-mir-1b
mmu-mir-212 mmu-mir-214 mmu-mir-21a mmu-mir-22 mmu-mir-223 mmu-mir-23a mmu-mir-24-2 mmu-mir-27a mmu-mir-2861 mmu-mir-28a mmu-mir-29b-2 mmu-mir-29c mmu-mir-3075 mmu-mir-3081 mmu-mir-3084-1 mmu-mir-3086 mmu-mir-3089 mmu-mir-3092 mmu-mir-3093 mmu-mir-3095 mmu-mir-3097 mmu-mir-30c-1 mmu-mir-30d mmu-mir-30e mmu-mir-3100
mmu-mir-33 mmu-mir-330 mmu-mir-331 mmu-mir-3473e mmu-mir-3473f mmu-mir-3473g mmu-mir-34b mmu-mir-34c mmu-mir-3547 mmu-mir-361 mmu-mir-3960 mmu-mir-3971 mmu-mir-449a mmu-mir-449b mmu-mir-449c mmu-mir-466j mmu-mir-466q mmu-mir-486a mmu-mir-491 mmu-mir-5101 mmu-mir-5103 mmu-mir-5104 mmu-mir-5107 mmu-mir-5113 mmu-mir-5123
mmu-mir-5124a mmu-mir-5129 mmu-mir-5130 mmu-mir-5135 mmu-mir-5615-2 mmu-mir-5617 mmu-mir-5619 mmu-mir-5622 mmu-mir-5623 mmu-mir-5624 mmu-mir-5625 mmu-mir-6236 mmu-mir-6347 mmu-mir-6353 mmu-mir-6361 mmu-mir-6374 mmu-mir-6376 mmu-mir-6386 mmu-mir-6387 mmu-mir-6391 mmu-mir-6397 mmu-mir-6398 mmu-mir-6539 mmu-mir-6541 mmu-mir-664
mmu-mir-680-1 mmu-mir-686 mmu-mir-6896 mmu-mir-6904 mmu-mir-6905 mmu-mir-6911 mmu-mir-6914 mmu-mir-6915 mmu-mir-6917 mmu-mir-6919 mmu-mir-6920 mmu-mir-6924 mmu-mir-6925 mmu-mir-6926 mmu-mir-6927 mmu-mir-6928 mmu-mir-6931 mmu-mir-6932 mmu-mir-6937 mmu-mir-6944 mmu-mir-6945 mmu-mir-6953 mmu-mir-6957 mmu-mir-6959 mmu-mir-6961
mmu-mir-6962 mmu-mir-6963 mmu-mir-6964 mmu-mir-6965 mmu-mir-6976 mmu-mir-6977 mmu-mir-6978 mmu-mir-698 mmu-mir-6980 mmu-mir-6981 mmu-mir-6982 mmu-mir-6983 mmu-mir-6990 mmu-mir-6993 mmu-mir-6994 mmu-mir-6996 mmu-mir-6997 mmu-mir-6999 mmu-mir-700 mmu-mir-7001 mmu-mir-7008 mmu-mir-7009 mmu-mir-7011 mmu-mir-7014 mmu-mir-7022
mmu-mir-7023 mmu-mir-7028 mmu-mir-7030 mmu-mir-7031 mmu-mir-7038 mmu-mir-7039 mmu-mir-7040 mmu-mir-7041 mmu-mir-7042 mmu-mir-7043 mmu-mir-7047 mmu-mir-7050 mmu-mir-7057 mmu-mir-7058 mmu-mir-7059 mmu-mir-706 mmu-mir-7074 mmu-mir-7077 mmu-mir-7078 mmu-mir-7079 mmu-mir-7081 mmu-mir-7084 mmu-mir-7086 mmu-mir-7087 mmu-mir-709
mmu-mir-7091 mmu-mir-7118 mmu-mir-7119 mmu-mir-7220 mmu-mir-7226 mmu-mir-7233 mmu-mir-7235 mmu-mir-744 mmu-mir-761 mmu-mir-7651 mmu-mir-7653 mmu-mir-7656 mmu-mir-7659 mmu-mir-7665 mmu-mir-7666 mmu-mir-7671 mmu-mir-7676-2 mmu-mir-7678 mmu-mir-7681 mmu-mir-7683 mmu-mir-7687 mmu-mir-7688 mmu-mir-7b mmu-mir-8095 mmu-mir-8096
mmu-mir-8098 mmu-mir-8102 mmu-mir-8107 mmu-mir-8115 mmu-mir-8119 mmu-mir-8120 mmu-mir-877 mmu-mir-9-1 mmu-mir-96
